Phenotype: increased mitotic DNA replication initiation from inefficient origin
Species: Schizosaccharomyces pombe
Database: PomBase single-locus phenotype annotations
Description: A cellular process phenotype observed in the vegetative growth phase of the life cycle in which the frequency of DNA replication initiation is higher than normal at inefficient origins, i.e. replication origins that normally rarely fire.
Identifier: FYPO:0006400
Synonyms: increased DNA replication initiation from inefficient origin during mitotic cell cycle; increased DNA replication initiation from inefficient origin during vegetative growth; increased firing of inefficient replication origins; increased mitotic DNA replication initiation at inefficient origin
Parent terms: is a abnormal mitotic DNA replication initiation

Genes whose perturbation gives this phenotype (1):
- set2 (histone lysine H3-K36 methyltransferase Set2): set2delta (deletion, Other) PMID:28903048
